siRNA 3'-end processing
Homo sapiens, Gene Ontology annotations

The process of forming the mature 3' end of a siRNA molecule.

Identifier: GO:1990432
Synonyms: siRNA 3' end processing; small interfering RNA 3'-end processing
Parent terms: is a regulatory ncRNA 3'-end processing
Aspect: biological process
Evidence codes: IBA biological aspect of ancestor

Genes annotated directly (2):
- PARN (poly(A)-specific ribonuclease): involved in, IBA
- PNLDC1 (PARN like ribonuclease domain containing exonuclease 1): involved in, IBA
